microRNA set: calcium-independent cell-matrix adhesion (GO:0007161)
Species: Rattus norvegicus
Database: miEAA, GO Annotations indirect mature

microRNAs (2):
- rno-miR-124-3p
- rno-miR-29b-3p
